TG(16:0/14:0/18:4(6Z,9Z,12Z,15Z))
Homo sapiens, Harmonizome dataset HMDB Metabolites of Enzymes

Link: http://www.hmdb.ca/metabolites/HMDB43851
Set type: metabolite
Association: protein-metabolite associations by manual literature curation
Measurement: association by literature curation

Genes (34):
- APOA1 (apolipoprotein A1)
- APOA4 (apolipoprotein A4)
- APOA5 (apolipoprotein A5)
- APOB (apolipoprotein B)
- APOC3 (apolipoprotein C3)
- APOE (apolipoprotein E)
- CD36 (CD36 molecule (CD36 blood group))
- CEL (carboxyl ester lipase)
- CES1 (carboxylesterase 1)
- CETP (cholesteryl ester transfer protein)
- CPT1A (carnitine palmitoyltransferase 1A)
- CPT1B (carnitine palmitoyltransferase 1B)
- CPT2 (carnitine palmitoyltransferase 2)
- DGAT1 (diacylglycerol O-acyltransferase 1)
- DGAT2 (diacylglycerol O-acyltransferase 2)
- LIPA (lipase A, lysosomal acid type)
- LIPC (lipase C, hepatic type)
- LIPE (lipase E, hormone sensitive type)
- LIPF (lipase F, gastric type)
- LIPG (lipase G, endothelial type)
- LPL (lipoprotein lipase)
- MGLL (monoglyceride lipase)
- MOGAT1 (monoacylglycerol O-acyltransferase 1)
- MOGAT2 (monoacylglycerol O-acyltransferase 2)
- MOGAT3 (monoacylglycerol O-acyltransferase 3)
- MTTP (microsomal triglyceride transfer protein)
- P4HB (prolyl 4-hydroxylase subunit beta)
- PLB1 (phospholipase B1)
- PNLIP (pancreatic lipase)
- PNLIPRP1 (pancreatic lipase related protein 1)
- PNLIPRP2 (pancreatic lipase related protein 2 (gene/pseudogene))
- PNPLA3 (patatin like domain 3, 1-acylglycerol-3-phosphate O-acyltransferase)
- PNPLA4 (patatin like domain 4, phospholipase and triacylglycerol lipase)
- SLC27A1 (solute carrier family 27 member 1)
